Transcription factor: MEOX1 (mesenchyme homeobox 1)
Species: Homo sapiens
Database: ChEA3 tissue library, retina
Content: genes co-expressed with the factor in samples of this tissue

Co-expressed genes (300):
ADGRG3, CLEC10A, RP11-579O24.1, PPBP, AF003529.2, HK3, CD48, LIPN, RP11-241N4.2, MS4A6E, CYP2C59P, CTD-2200P10.3, GEMIN2P1, BPIFB2, S100A12, RP11-638D14.1, PRAMEF5, OR1X1P, RP11-432M8.1, RP5-901A4.4, MTCO2P33, OR1X5P, RNASE7, RP11-436P7.1, SASH3,
RPL7L1P3, PRG3, MTND1P30, OR8B3, RP11-375N9.2, CLUHP11, AC012075.1, CENPUP2, NOTCH2P1, MEP1AP4, RPL12P46, OR13D2P, RP11-137D19.1, NUTF2P8, CTA-125H2.3, RP11-332E19.1, CTD-2593A12.3, RP1-128M12.3, AK6P1, DNAJA1P1, LILRP2, MAS1LP2, RP11-793H4.1, U82671.8, AC092570.4,
RP11-512N21.1, RP13-644M16.4, SPANXN5, OR4A6P, VN1R40P, TRAV4, RP11-80F22.16, RP11-529G21.3, CDY14P, CDY23P, PAX4, RP11-366M4.18, MTCO2P32, SIGLEC21P, GU182343.1, RP11-19P22.6, FAM166AP9, RP11-294C11.7, AC005626.3, IGHVIII-26-1, RP11-397K18.1, OR1A1, FGF6, AC011233.2, RP11-536C10.19,
XAGE1A, OR7E163P, IGKV3-25, RP11-453O22.1, CTB-83J4.3, RP3-378P9.1, OR2V2, RP11-109F19.1, RP5-1024G6.9, PRELID3BP2, RP11-1267H10.4, RP5-859I17.3, RFPL4AP7, RP11-622A1.1, MTCO2P23, RP11-275N1.3, AC018880.1, RPL12P36, AC007967.4, HLA-DQB3, IGHVII-49-1, RP11-272G22.1, ZACNP1, USP9YP6, IGKV3D-11,
EIF4A2P5, OR2J3, OR4A21P, KRT18P35, HMGB1P18, OR1I1, CTB-23I7.3, CDY20P, GP9, OR5H2, RP5-884C9.3, CES1P2, OR2AS2P, BMX, RFPL4AP6, ATP5MGP5, MTND3P24, FAM197Y1P, CTD-3093B17.2, RP11-370P15.1, DEFB136, ADORA3, RP11-762J3.1, MTCO1P54, TRAV35,
OR5H7P, RP11-245G13.1, AC093084.1, AC018892.8, CTA-313A17.5, CALR4P, RP4-612B18.3, RP11-325L12.3, RP3-377O6.2, OR7E37P, APOOP2, OR5M12P, RP11-20B24.3, RP11-552J9.11, RPL21P66, ACCSL, NDUFB4P7, HMGB1P38, OR2W5, OSBPL9P1, CTD-3073N11.5, VN1R79P, AC098817.5, TOMM22P1, TRGJP1,
CTSLP8, RP11-193H5.9, RP11-187E13.3, RP11-115A15.4, BPIFA2, RP11-359H3.4, TREML4, RP11-101E19.8, RP11-670N15.2, AP000351.4, KRTAP19-9P, SSX14P, HNF4GP1, RP3-491M17.1, AP000648.3, AC092638.2, TSPAN16, RP3-340H11.2, FXNP1, RP11-744K17.8, TNP1, RAB11AP2, NPM1P51, OR5AN1, RIPK3,
AC009263.2, TRAV10, SLC6A21P, SNURFL, RP11-603B13.1, AL591704.9, AE000659.41, RP11-101B14.4, MRPS36P5, PUDPP1, RNF19BPX, RP11-585K6.2, KRT84, IFNL1, OR4R3P, RP11-432M8.20, DDX43P2, RP11-651H2.1, TMCC1P1, ZNF683, SAP18P1, SPATA16, RP11-578F21.6, GRPEL2P3, RP11-360A9.3,
RNASE12, RPIAP1, CLECL1, AZGP1P1, USP17L18, RP11-18B3.3, HNRNPA1P51, HMGN2P31, RP11-1137G4.4, DEFB121, TLR8, SFTA2, OR7E87P, MTND3P12, OR10J6P, OR2AH1P, RP11-267C16.2, TAS2R41, OR52A5, H2BC1, TACC1P1, NDUFB4P11, AC008984.7, RP11-74M13.5, GOLGA6L11P,
RAC1P6, RP11-529O20.2, CYP3A54P, ABCB10P1, RP11-513D4.3, AQP2, TXNP5, OR8H3, OR6R1P, BX682235.1, UGT2B25P, TRBV5-2, RP11-692E14.1, IL9RP2, FANCD2P2, TRBV7-6, OR5BA1P, AC009500.2, RP11-344G13.2, RP11-513D4.1, RP1-272E8.2, TULP3P1, RP11-25C15.1, MTND4LP18, RP11-200A13.1,
RP11-313I2.6, RPS29P28, RP11-318I4.2, MTND6P33, OR13Z2P, IFNA4, TRIM51DP, OR2M1P, RP4-666O22.3, RP13-77O11.12, RP11-766F14.2, CPN1, OR10AB1P, SLC35G4, RP11-759F5.1, MED15P7, RP11-356M17.1, QTRT1P1, RNF138P2, PRSS3P1, RP11-419L20.2, RP11-74M13.6, MTND4P19, OR5K4, OR10V1,
IGLVVI-25-1, OR8U3, KRTAP20-2, OR2T4, RP11-184I16.3, AC092106.2, OR6C5P, OR56B2, IGKV3OR22-2, RPL30P6, RP11-497J7.4, OR7K1P, WBP1LP1, RP11-403I13.9, RAC1P3, CSF3R, OR6C66P, C1orf162, NKG7, OR2L2, IGKV2OR2-1, OR2AS1P, LARP7P1, TRAJ58, RP11-302F12.4
